regulation of endocytic recycling
Homo sapiens, Harmonizome dataset GO Biological Process Annotations 2023

Any process that modulates the frequency, rate or extent of endocytic recycling. (Gene Ontology, GO_2001135)

Link: http://amigo.geneontology.org/amigo/term/GO_2001135
Set type: biological process
Association: gene-biological process associations from curated gene annotations
Measurement: association by literature curation

Genes (12):
ACTN2, ARHGAP1, ARHGAP8, ATP9A, EHD1, EHD2, EIPR1, OCRL, PLA2G3, PLA2G4E, RAB11B, SORL1
